Organism: Arabidopsis thaliana
Source: AGRIS AtRegNet

DAP-seq targets, PMID 27203113 (2740):
4CL1, 4CL2, 4CL3, 4CL5, 5PTase12, AAE18, AARE, AAT, ABA4, ABC4, ABCA2, ABCA4, ABCB1, ABCB18, ABCB20, ABCG11, ABCG12, ABCG16, ABCG2, ABCG21, ABCG22, ABCG23, ABCG26, ABCG28, ABCG29,
ABCG5, ABCI19, ABF2, ABI3, ABO1, ABO6, ACA7, ACA8, ACD11, ACLA-2, ACLB-1, ACLB-2, ACOS5, ACR7, ACS4, ACS5, ACT8, ADAP, ADF4, ADR1, ADT1, ADT4, ADT6, AFB5, AFH14,
AGL12, AGL16, AGL36, AGL41, AGL86, AGL91, AGL92, AGL95, AGO5, AGP10, AGP11, AGP19, AGP2, AGP21, AGP26, AGP3, AGP30, AGP31, AGP6, AGP7, AGP9, AHA10, AHL1, AHL22, AHP1,
AHP3, AIB, AIG1, AIG2, AK-LYS1, AKR2B, ALA2, ALB3, ALDH5F1, ALF5, ALPHA-SNAP1, ALY2, AMT1;2, ANAC026, ANAC087, ANT1, AO4, AOP3, AOX1B, AP4.3A, APG2, APK, APK2B, APR1, APS2,
APT1, APX5, ARA7, ARAC5, ARF1, ARF10, ARF19, ARF6, ARGAH1, ARI8, ARR9, ASF1B, ASHH4, ASN1, ASP4, AT-HF, AT1G01080, AT1G01115, AT1G01170, AT1G01260, AT1G01490, AT1G01570, AT1G01630, AT1G01640, AT1G01725,
AT1G01980, AT1G02110, AT1G02136, AT1G02190, AT1G02391, AT1G02650, AT1G02990, AT1G03040, AT1G03730, AT1G03830, AT1G04660, AT1G04684, AT1G05120, AT1G05135, AT1G05170, AT1G05450, AT1G06000, AT1G06100, AT1G06340, AT1G06440, AT1G06470, AT1G06550, AT1G07100, AT1G07175, AT1G07440,
AT1G07520, AT1G07730, AT1G07870, AT1G08040, AT1G08170, AT1G08910, AT1G09110, AT1G09195, AT1G09320, AT1G09421, AT1G09880, AT1G10020, AT1G10140, AT1G10180, AT1G10390, AT1G10640, AT1G11060, AT1G11090, AT1G11360, AT1G11655, AT1G11770, AT1G12000, AT1G12050, AT1G12244, AT1G12330,
AT1G12460, AT1G12500, AT1G12570, AT1G12810, AT1G13130, AT1G13340, AT1G13370, AT1G13730, AT1G14040, AT1G14170, AT1G14270, AT1G14686, AT1G14710, AT1G15120, AT1G15260, AT1G15330, AT1G15740, AT1G16100, AT1G16170, AT1G16310, AT1G16350, AT1G16450, AT1G17277, AT1G17345, AT1G17430,
AT1G17620, AT1G17640, AT1G18735, AT1G18760, AT1G18871, AT1G18900, AT1G19170, AT1G19190, AT1G19330, AT1G19390, AT1G19450, AT1G19485, AT1G19660, AT1G19690, AT1G19835, AT1G19840, AT1G19900, AT1G19930, AT1G20070, AT1G20130, AT1G20380, AT1G20550, AT1G20816, AT1G20950, AT1G21440,
AT1G21470, AT1G21530, AT1G21540, AT1G21560, AT1G21670, AT1G21680, AT1G21695, AT1G22030, AT1G22067, AT1G22080, AT1G22180, AT1G22330, AT1G22350, AT1G22410, AT1G22470, AT1G22540, AT1G23000, AT1G23037, AT1G23050, AT1G23052, AT1G23560, AT1G23710, AT1G24250, AT1G24267, AT1G24290,
AT1G24310, AT1G24350, AT1G24657, AT1G25530, AT1G26100, AT1G26160, AT1G26500, AT1G26590, AT1G26740, AT1G26771, AT1G26815, AT1G26930, AT1G27090, AT1G27100, AT1G27200, AT1G27220, AT1G27285, AT1G27330, AT1G27890, AT1G28000, AT1G28080, AT1G28280, AT1G28400, AT1G28410, AT1G28447,
AT1G28630, AT1G28680, AT1G28815, AT1G29070, AT1G29220, AT1G29320, AT1G29350, AT1G29380, AT1G29630, AT1G29720, AT1G29790, AT1G29800, AT1G29880, AT1G30050, AT1G30090, AT1G30473, AT1G30475, AT1G30630, AT1G30730, AT1G30820, AT1G31050, AT1G31130, AT1G31300, AT1G31319, AT1G31440,
AT1G31730, AT1G31850, AT1G31900, AT1G31940, AT1G32190, AT1G32250, AT1G32290, AT1G32650, AT1G32740, AT1G33080, AT1G33230, AT1G33530, AT1G33600, AT1G33680, AT1G33710, AT1G34020, AT1G34042, AT1G34360, AT1G34580, AT1G34640, AT1G35110, AT1G35181, AT1G35186, AT1G35300, AT1G35370,
AT1G35405, AT1G35513, AT1G35710, AT1G35740, AT1G35830, AT1G36070, AT1G36150, AT1G36630, AT1G36675, AT1G36910, AT1G37801, AT1G42430, AT1G42718, AT1G42745, AT1G42888, AT1G44478, AT1G44970, AT1G44990, AT1G45035, AT1G45150, AT1G45231, AT1G47280, AT1G47405, AT1G47480, AT1G47900,
AT1G47970, AT1G48090, AT1G48220, AT1G48325, AT1G48330, AT1G48570, AT1G48610, AT1G48840, AT1G48970, AT1G48990, AT1G49010, AT1G49030, AT1G49230, AT1G49350, AT1G49390, AT1G49490, AT1G49560, AT1G49640, AT1G49650, AT1G49800, AT1G49840, AT1G49850, AT1G50691, AT1G50870, AT1G51320,
AT1G51520, AT1G51580, AT1G51805, AT1G51870, AT1G52130, AT1G52180, AT1G52370, AT1G52565, AT1G52615, AT1G52620, AT1G52780, AT1G52820, AT1G53100, AT1G53110, AT1G53260, AT1G53345, AT1G53600, AT1G53610, AT1G53620, AT1G53635, AT1G53780, AT1G54320, AT1G54400, AT1G54410, AT1G54730,
AT1G55200, AT1G55210, AT1G55260, AT1G55340, AT1G56233, AT1G56310, AT1G56423, AT1G56540, AT1G56710, AT1G57660, AT1G58170, AT1G58230, AT1G60020, AT1G60180, AT1G60590, AT1G60670, AT1G60900, AT1G61255, AT1G61740, AT1G62010, AT1G62045, AT1G62085, AT1G62290, AT1G62305, AT1G62333,
AT1G62350, AT1G62410, AT1G62480, AT1G63040, AT1G63100, AT1G63140, AT1G63230, AT1G63290, AT1G63470, AT1G63550, AT1G63660, AT1G63720, AT1G63740, AT1G63870, AT1G64500, AT1G64620, AT1G64628, AT1G64650, AT1G65940, AT1G66130, AT1G66345, AT1G66810, AT1G67050, AT1G67180, AT1G67420,
AT1G67635, AT1G67700, AT1G67820, AT1G67856, AT1G67910, AT1G68140, AT1G68270, AT1G68350, AT1G68440, AT1G68490, AT1G68568, AT1G68660, AT1G68670, AT1G68780, AT1G68810, AT1G68845, AT1G68850, AT1G68860, AT1G68960, AT1G69080, AT1G69140, AT1G69300, AT1G69790, AT1G70100, AT1G70130,
AT1G70570, AT1G71000, AT1G71691, AT1G71710, AT1G72230, AT1G72240, AT1G72250, AT1G72410, AT1G72420, AT1G72460, AT1G73066, AT1G73760, AT1G73810, AT1G73885, AT1G74240, AT1G74360, AT1G74460, AT1G74730, AT1G75060, AT1G75163, AT1G75190, AT1G75230, AT1G75570, AT1G75800, AT1G75810,
AT1G75891, AT1G76000, AT1G76065, AT1G76070, AT1G76250, AT1G76370, AT1G76510, AT1G76550, AT1G76610, AT1G76800, AT1G77500, AT1G77520, AT1G78110, AT1G78250, AT1G78990, AT1G79170, AT1G79190, AT1G79240, AT1G79470, AT1G79480, AT1G79529, AT1G79570, AT1G79640, AT1G80520, AT1G80610,
AT1G80745, AT2G01010, AT2G01020, AT2G01023, AT2G01050, AT2G01275, AT2G01330, AT2G01667, AT2G01680, AT2G01720, AT2G01780, AT2G01820, AT2G01840, AT2G03370, AT2G03550, AT2G03821, AT2G03920, AT2G03955, AT2G03958, AT2G04031, AT2G04035, AT2G04060, AT2G04400, AT2G04680, AT2G04760,
AT2G04925, AT2G04930, AT2G05410, AT2G05610, AT2G05635, AT2G05640, AT2G05800, AT2G05801, AT2G05803, AT2G05810, AT2G06040, AT2G06140, AT2G06260, AT2G06480, AT2G06740, AT2G06790, AT2G07270, AT2G07530, AT2G07660, AT2G07811, AT2G07880, AT2G08986, AT2G10020, AT2G10030, AT2G10140,
AT2G10480, AT2G10530, AT2G10940, AT2G11150, AT2G11240, AT2G11530, AT2G11670, AT2G11773, AT2G11830, AT2G12000, AT2G12010, AT2G12305, AT2G12340, AT2G12460, AT2G12462, AT2G12590, AT2G12630, AT2G12800, AT2G13469, AT2G13660, AT2G13705, AT2G14200, AT2G14255, AT2G14520, AT2G14550,
AT2G14692, AT2G14700, AT2G14860, AT2G14870, AT2G14910, AT2G15042, AT2G15045, AT2G15260, AT2G15580, AT2G15690, AT2G15880, AT2G16510, AT2G16610, AT2G16670, AT2G16710, AT2G16750, AT2G16760, AT2G16800, AT2G16810, AT2G17210, AT2G17490, AT2G17680, AT2G17760, AT2G17787, AT2G17920,
AT2G18196, AT2G18210, AT2G18480, AT2G18490, AT2G18735, AT2G18770, AT2G18860, AT2G18890, AT2G19200, AT2G19210, AT2G19385, AT2G19730, AT2G19750, AT2G19796, AT2G20250, AT2G20790, AT2G20921, AT2G21100, AT2G21340, AT2G21430, AT2G21570, AT2G21640, AT2G21720, AT2G21990, AT2G22080,
AT2G22320, AT2G22335, AT2G22380, AT2G22420, AT2G22425, AT2G22510, AT2G22520, AT2G22660, AT2G22905, AT2G23300, AT2G23450, AT2G23540, AT2G23900, AT2G24020, AT2G24310, AT2G24650, AT2G24700, AT2G25150, AT2G25280, AT2G25482, AT2G25590, AT2G25650, AT2G25890, AT2G25920, AT2G25970,
AT2G26110, AT2G26790, AT2G27130, AT2G27260, AT2G27650, AT2G27720, AT2G27980, AT2G28080, AT2G28400, AT2G28410, AT2G28460, AT2G28625, AT2G28680, AT2G28940, AT2G28970, AT2G29040, AT2G29600, AT2G29628, AT2G29710, AT2G29820, AT2G29860, AT2G30100, AT2G30120, AT2G30160, AT2G30630,
AT2G30660, AT2G30680, AT2G30700, AT2G30850, AT2G30930, AT2G30933, AT2G31210, AT2G31220, AT2G31370, AT2G31751, AT2G31810, AT2G31860, AT2G31981, AT2G32235, AT2G32275, AT2G32710, AT2G33170, AT2G33520, AT2G33680, AT2G33970, AT2G34310, AT2G34355, AT2G34800, AT2G34930, AT2G35330,
AT2G35765, AT2G35945, AT2G36210, AT2G36290, AT2G36370, AT2G36500, AT2G36550, AT2G36560, AT2G36720, AT2G36810, AT2G36860, AT2G36881, AT2G36980, AT2G37478, AT2G37480, AT2G37500, AT2G37730, AT2G37930, AT2G38240, AT2G39110, AT2G39710, AT2G39805, AT2G40070, AT2G40130, AT2G40815,
AT2G41170, AT2G41451, AT2G42060, AT2G42190, AT2G42220, AT2G42310, AT2G42520, AT2G42670, AT2G42940, AT2G42960, AT2G43180, AT2G43390, AT2G43420, AT2G43720, AT2G43800, AT2G44130, AT2G44240, AT2G44340, AT2G44500, AT2G44660, AT2G44735, AT2G44940, AT2G45220, AT2G45290, AT2G45300,
AT2G45610, AT2G45620, AT2G45685, AT2G45910, AT2G46040, AT2G46050, AT2G46060, AT2G46220, AT2G46300, AT2G46320, AT2G46520, AT2G46535, AT2G46550, AT2G46567, AT2G46915, AT2G47250, AT2G47360, AT2G47370, AT2G47530, AT2G47680, AT2G48130, AT2G48160, AT3G01300, AT3G01310, AT3G01325,
AT3G01560, AT3G01760, AT3G01820, AT3G01880, AT3G01980, AT3G02030, AT3G02360, AT3G02460, AT3G02670, AT3G02880, AT3G03150, AT3G03320, AT3G03590, AT3G03700, AT3G03776, AT3G04350, AT3G04550, AT3G04590, AT3G04980, AT3G05155, AT3G05390, AT3G05460, AT3G05560, AT3G05602, AT3G05675,
AT3G05990, AT3G06335, AT3G06470, AT3G06880, AT3G07210, AT3G07270, AT3G07290, AT3G07500, AT3G07810, AT3G08530, AT3G08600, AT3G08630, AT3G08680, AT3G08885, AT3G09000, AT3G09032, AT3G09980, AT3G10240, AT3G10260, AT3G10430, AT3G10810, AT3G10845, AT3G10915, AT3G11100, AT3G11280,
AT3G11320, AT3G11780, AT3G11930, AT3G12170, AT3G12450, AT3G12590, AT3G12775, AT3G13226, AT3G13227, AT3G13240, AT3G13590, AT3G13610, AT3G13670, AT3G14172, AT3G14380, AT3G14480, AT3G14880, AT3G14960, AT3G15010, AT3G15040, AT3G15250, AT3G15600, AT3G15920, AT3G16060, AT3G16560,
AT3G16590, AT3G16710, AT3G16850, AT3G16940, AT3G17050, AT3G17130, AT3G17290, AT3G17500, AT3G17580, AT3G18210, AT3G18360, AT3G18560, AT3G18773, AT3G18777, AT3G19020, AT3G19070, AT3G19100, AT3G19184, AT3G19360, AT3G19540, AT3G19615, AT3G19910, AT3G20260, AT3G20390, AT3G20720,
AT3G20850, AT3G20975, AT3G21040, AT3G21530, AT3G21590, AT3G21755, AT3G21790, AT3G21900, AT3G21910, AT3G22121, AT3G22136, AT3G22142, AT3G22160, AT3G22270, AT3G22430, AT3G22540, AT3G22730, AT3G22810, AT3G22968, AT3G22970, AT3G23085, AT3G23170, AT3G23200, AT3G23320, AT3G23460,
AT3G23620, AT3G23750, AT3G24005, AT3G24068, AT3G24190, AT3G24506, AT3G24510, AT3G24518, AT3G24530, AT3G24600, AT3G24840, AT3G25030, AT3G25225, AT3G25270, AT3G25790, AT3G25795, AT3G25870, AT3G26110, AT3G26430, AT3G26590, AT3G26770, AT3G26950, AT3G27100, AT3G27150, AT3G27250,
AT3G27283, AT3G27550, AT3G27570, AT3G28220, AT3G28260, AT3G28280, AT3G28295, AT3G28310, AT3G28440, AT3G28460, AT3G28600, AT3G28790, AT3G29032, AT3G29120, AT3G29130, AT3G29305, AT3G29310, AT3G29572, AT3G29630, AT3G29755, AT3G29760, AT3G29767, AT3G29781, AT3G29787, AT3G29830,
AT3G30122, AT3G30147, AT3G30213, AT3G30219, AT3G30300, AT3G30335, AT3G30712, AT3G30737, AT3G30740, AT3G30746, AT3G30838, AT3G31023, AT3G32031, AT3G32047, AT3G32445, AT3G33055, AT3G33058, AT3G33131, AT3G33169, AT3G33494, AT3G33530, AT3G39230, AT3G39935, AT3G41979, AT3G42050,
AT3G42052, AT3G42180, AT3G42190, AT3G42230, AT3G42256, AT3G42350, AT3G42460, AT3G42653, AT3G42721, AT3G42727, AT3G42910, AT3G42950, AT3G43090, AT3G43110, AT3G43126, AT3G43320, AT3G43442, AT3G43520, AT3G43571, AT3G43573, AT3G43657, AT3G43825, AT3G43828, AT3G43830, AT3G43940,
AT3G44000, AT3G44205, AT3G44220, AT3G44264, AT3G44370, AT3G44450, AT3G44610, AT3G44755, AT3G45190, AT3G45210, AT3G45673, AT3G45680, AT3G45740, AT3G45770, AT3G45830, AT3G45965, AT3G46186, AT3G46206, AT3G46280, AT3G46360, AT3G46410, AT3G46600, AT3G46610, AT3G46950, AT3G46960,
AT3G47070, AT3G47200, AT3G47590, AT3G47680, AT3G48020, AT3G48185, AT3G48550, AT3G48760, AT3G48840, AT3G49050, AT3G49162, AT3G49190, AT3G49720, AT3G49820, AT3G49832, AT3G49930, AT3G50090, AT3G50120, AT3G50230, AT3G50250, AT3G50685, AT3G50990, AT3G51135, AT3G51540, AT3G51570,
AT3G51620, AT3G51750, AT3G51930, AT3G51940, AT3G51990, AT3G52030, AT3G52072, AT3G52302, AT3G52460, AT3G52640, AT3G52920, AT3G53100, AT3G53330, AT3G53680, AT3G54250, AT3G54680, AT3G54940, AT3G55060, AT3G55430, AT3G55470, AT3G55590, AT3G55646, AT3G55840, AT3G55870, AT3G56580,
AT3G56590, AT3G56870, AT3G56930, AT3G57250, AT3G57360, AT3G57450, AT3G57460, AT3G57470, AT3G57620, AT3G58380, AT3G58570, AT3G58660, AT3G59110, AT3G59300, AT3G59415, AT3G59660, AT3G60060, AT3G60080, AT3G60110, AT3G60318, AT3G60340, AT3G60560, AT3G60700, AT3G60960, AT3G61825,
AT3G61920, AT3G61960, AT3G62120, AT3G62380, AT3G62580, AT3G63445, AT4G00320, AT4G00390, AT4G00695, AT4G00750, AT4G00940, AT4G00955, AT4G01280, AT4G01575, AT4G01670, AT4G01730, AT4G01790, AT4G01860, AT4G01870, AT4G01897, AT4G01985, AT4G02100, AT4G02140, AT4G02200, AT4G02410,
AT4G02420, AT4G02555, AT4G02655, AT4G02830, AT4G02850, AT4G03010, AT4G03115, AT4G03140, AT4G03340, AT4G03380, AT4G03410, AT4G03480, AT4G04120, AT4G04420, AT4G04600, AT4G04750, AT4G04960, AT4G05018, AT4G05040, AT4G05160, AT4G06598, AT4G06700, AT4G06708, AT4G07496, AT4G07515,
AT4G07516, AT4G07780, AT4G08000, AT4G08092, AT4G08110, AT4G08210, AT4G08220, AT4G08450, AT4G08740, AT4G08868, AT4G09040, AT4G09630, AT4G09760, AT4G09810, AT4G10430, AT4G10510, AT4G10603, AT4G10820, AT4G11030, AT4G11190, AT4G11211, AT4G11270, AT4G11410, AT4G11450, AT4G11800,
AT4G11940, AT4G12220, AT4G12520, AT4G12545, AT4G12870, AT4G13050, AT4G13100, AT4G13215, AT4G13450, AT4G13470, AT4G13600, AT4G13615, AT4G13710, AT4G13760, AT4G14020, AT4G14060, AT4G14160, AT4G14165, AT4G14190, AT4G14300, AT4G14301, AT4G14415, AT4G14420, AT4G14905, AT4G15080,
AT4G15120, AT4G15160, AT4G15390, AT4G15450, AT4G15810, AT4G15930, AT4G15960, AT4G15980, AT4G16150, AT4G16444, AT4G16660, AT4G16750, AT4G16850, AT4G16855, AT4G16870, AT4G17100, AT4G17280, AT4G17483, AT4G17520, AT4G17900, AT4G17950, AT4G17975, AT4G18300, AT4G18335, AT4G18570,
AT4G18596, AT4G18670, AT4G18690, AT4G18820, AT4G18823, AT4G18850, AT4G19200, AT4G19220, AT4G19270, AT4G19370, AT4G19510, AT4G19590, AT4G19645, AT4G19730, AT4G19740, AT4G20040, AT4G20730, AT4G20830, AT4G20840, AT4G20880, AT4G21240, AT4G21360, AT4G21630, AT4G21640, AT4G21890,
AT4G21895, AT4G21910, AT4G22020, AT4G22030, AT4G22066, AT4G22110, AT4G22320, AT4G22400, AT4G22470, AT4G22485, AT4G22505, AT4G22620, AT4G22720, AT4G22754, AT4G23500, AT4G23885, AT4G24025, AT4G24060, AT4G24070, AT4G24110, AT4G24130, AT4G24290, AT4G24700, AT4G24710, AT4G24790,
AT4G24810, AT4G24975, AT4G25320, AT4G25690, AT4G25710, AT4G25940, AT4G26005, AT4G26130, AT4G26220, AT4G26483, AT4G26488, AT4G26630, AT4G26980, AT4G26990, AT4G27300, AT4G27570, AT4G27620, AT4G28070, AT4G28080, AT4G28140, AT4G28181, AT4G28450, AT4G28480, AT4G28780, AT4G29000,
AT4G29020, AT4G29100, AT4G29240, AT4G29690, AT4G29700, AT4G29970, AT4G30170, AT4G30470, AT4G30975, AT4G31080, AT4G31100, AT4G31115, AT4G31140, AT4G31196, AT4G31320, AT4G31350, AT4G31490, AT4G31760, AT4G31790, AT4G31830, AT4G32140, AT4G32285, AT4G32475, AT4G33180, AT4G33540,
AT4G34090, AT4G34412, AT4G34500, AT4G34550, AT4G34660, AT4G34750, AT4G34960, AT4G35170, AT4G36210, AT4G36610, AT4G36648, AT4G36945, AT4G37100, AT4G37620, AT4G37900, AT4G38080, AT4G38100, AT4G38690, AT4G39140, AT4G39320, AT4G39530, AT4G39550, AT4G39720, AT4G39756, AT4G39838,
AT4G39970, AT4G40045, AT59, AT5G01020, AT5G01200, AT5G01670, AT5G01760, AT5G01870, AT5G01890, AT5G01960, AT5G02220, AT5G02240, AT5G02460, AT5G02580, AT5G02850, AT5G02870, AT5G02890, AT5G03380, AT5G03490, AT5G03610, AT5G03700, AT5G03905, AT5G04170, AT5G05050, AT5G05060,
AT5G05190, AT5G05280, AT5G05282, AT5G05320, AT5G05530, AT5G06370, AT5G06470, AT5G06540, AT5G06550, AT5G06980, AT5G07310, AT5G07400, AT5G07475, AT5G07600, AT5G07670, AT5G07740, AT5G07950, AT5G08320, AT5G08500, AT5G08680, AT5G09345, AT5G09655, AT5G09770, AT5G10160, AT5G10310,
AT5G10410, AT5G10460, AT5G10650, AT5G10980, AT5G11010, AT5G11090, AT5G11225, AT5G11400, AT5G11560, AT5G11580, AT5G11880, AT5G12270, AT5G12400, AT5G12470, AT5G12850, AT5G13200, AT5G13620, AT5G13760, AT5G13900, AT5G14035, AT5G14150, AT5G14360, AT5G14410, AT5G14520, AT5G14530,
AT5G14860, AT5G14920, AT5G14970, AT5G14980, AT5G15080, AT5G15175, AT5G15200, AT5G15680, AT5G15740, AT5G15820, AT5G15880, AT5G16200, AT5G16330, AT5G16460, AT5G16520, AT5G16550, AT5G16567, AT5G16720, AT5G16740, AT5G16880, AT5G16920, AT5G17010, AT5G17090, AT5G17160, AT5G17460,
AT5G17610, AT5G17630, AT5G17760, AT5G17795, AT5G17980, AT5G18190, AT5G18230, AT5G18650, AT5G19060, AT5G19100, AT5G19440, AT5G19485, AT5G19760, AT5G19900, AT5G19960, AT5G20120, AT5G20500, AT5G20670, AT5G20860, AT5G20880, AT5G21050, AT5G21110, AT5G21280, AT5G21940, AT5G22020,
AT5G22040, AT5G22200, AT5G22550, AT5G22930, AT5G23110, AT5G23170, AT5G23360, AT5G23390, AT5G23520, AT5G23750, AT5G23870, AT5G24080, AT5G24313, AT5G24320, AT5G24350, AT5G24460, AT5G24580, AT5G24640, AT5G24760, AT5G24890, AT5G25070, AT5G25230, AT5G25550, AT5G25950, AT5G26290,
AT5G26600, AT5G26710, AT5G26840, AT5G26960, AT5G27020, AT5G27110, AT5G27400, AT5G27460, AT5G27490, AT5G27505, AT5G27650, AT5G27770, AT5G27882, AT5G27889, AT5G27920, AT5G28165, AT5G28180, AT5G28190, AT5G28200, AT5G28410, AT5G28465, AT5G28469, AT5G28470, AT5G28515, AT5G28776,
AT5G28824, AT5G28940, AT5G28960, AT5G29015, AT5G29026, AT5G29056, AT5G29635, AT5G31092, AT5G31804, AT5G31838, AT5G32513, AT5G32925, AT5G33200, AT5G33382, AT5G33388, AT5G33390, AT5G33421, AT5G34848, AT5G34910, AT5G35100, AT5G35111, AT5G35200, AT5G35230, AT5G35416, AT5G35860,
AT5G35910, AT5G37485, AT5G37620, AT5G37710, AT5G38344, AT5G38380, AT5G38400, AT5G38680, AT5G38790, AT5G38820, AT5G39000, AT5G39230, AT5G39410, AT5G39430, AT5G39990, AT5G40000, AT5G40150, AT5G40500, AT5G40790, AT5G40800, AT5G41071, AT5G41265, AT5G41450, AT5G41491, AT5G41580,
AT5G41680, AT5G41690, AT5G42010, AT5G42060, AT5G42092, AT5G42232, AT5G42310, AT5G42567, AT5G42620, AT5G42740, AT5G42765, AT5G42785, AT5G42830, AT5G43150, AT5G43310, AT5G43403, AT5G43415, AT5G43690, AT5G43930, AT5G44170, AT5G44350, AT5G44360, AT5G44390, AT5G44440, AT5G44568,
AT5G44720, AT5G44730, AT5G45116, AT5G45350, AT5G45360, AT5G45640, AT5G45670, AT5G45760, AT5G46115, AT5G46220, AT5G46730, AT5G46900, AT5G46910, AT5G46915, AT5G47000, AT5G47030, AT5G47060, AT5G47250, AT5G47400, AT5G47530, AT5G47610, AT5G47710, AT5G47800, AT5G47818, AT5G48050,
AT5G48530, AT5G48550, AT5G48830, AT5G49210, AT5G49334, AT5G49350, AT5G49420, AT5G49465, AT5G49690, AT5G49860, AT5G50360, AT5G50370, AT5G50420, AT5G50860, AT5G50930, AT5G51055, AT5G51380, AT5G51400, AT5G51510, AT5G51670, AT5G51770, AT5G51910, AT5G51920, AT5G51970, AT5G52550,
AT5G52552, AT5G52750, AT5G53050, AT5G53320, AT5G53540, AT5G53570, AT5G53588, AT5G53590, AT5G53990, AT5G54150, AT5G54830, AT5G55210, AT5G55350, AT5G55600, AT5G55856, AT5G56200, AT5G56610, AT5G56670, AT5G56770, AT5G56865, AT5G56890, AT5G56900, AT5G57040, AT5G57120, AT5G57200,
AT5G57250, AT5G57840, AT5G58000, AT5G58150, AT5G58375, AT5G58640, AT5G58830, AT5G59050, AT5G59740, AT5G60022, AT5G60060, AT5G60160, AT5G60310, AT5G60590, AT5G60710, AT5G60800, AT5G61290, AT5G61510, AT5G61550, AT5G61620, AT5G61865, AT5G61890, AT5G61910, AT5G62200, AT5G62210,
AT5G62260, AT5G62890, AT5G63040, AT5G63350, AT5G64090, AT5G64401, AT5G64540, AT5G64572, AT5G64640, AT5G64730, AT5G64816, AT5G64850, AT5G64970, AT5G65170, AT5G65240, AT5G65300, AT5G65380, AT5G65400, AT5G65550, AT5G66070, AT5G66120, AT5G66180, AT5G67200, AT5G67430, AT5G67460,
AT5G67510, AT5MAT, ATA1, ATCAD4, ATCSLB05, ATCSLC08, ATERDJ3A, ATG2, ATHB13, ATHM2, ATHSRP54A, ATK4, ATL2, ATL4H, ATL8, ATMAP65-6, ATMDAR2, ATMIN7, ATMS1, ATR2, ATRZ-1A, ATS3, ATU2AF35A, ATU2AF65A, ATX2,
AUX1, AVP1, AXS2, AZG2, BAC2, BASS2, BAT5, BB, BCAT-1, BCCP2, BCE2, BCS1, BEL10, BETA-OHASE 1, BGAL5, BGAL8, BGLU45, BGLU46, BGLU47, bHLH093, bHLH11, BIO1, BIP1, BIR1, BNQ2,
BOU, BPC6, BRIZ2, BSL2, BSL3, BT3, BTF3, BXL3, bZIP19, bZIP3, BZIP34, bZIP6, c-NAD-MDH1, c-NAD-MDH2, C4H, CAD9, CAK4, Cand1, CAO, CAS1, CAT2, CB5-B, CB5-C, CBL1, CBR,
CCD1, CCH, CCoAOMT1, CCR1, CCR4, CDF1, CDF2, CDG1, CEF, CEL5, CER4, CHIL, chr31, CHR5, CHX12, CHX21, CHX23, CHX25, CHX6A, CID12, CINV1, CIP111, CIPK18, CIPK4, ckl10,
CKL2, ckl7, ckl8, CLC-C, CLPB2, CLPB4, CLPC1, CLUB, CM1, CM3, CNGC10, CNGC14, CNX2, COL4, COP9, COR413-PM1, COX15, CP1, CP12-3, CP29, CPD, cpHsc70-1, CPK14, CPK15, CPK17,
CPK18, CPK7, CPL3, CPN20, CPN60A, CPUORF7, CR4, CRF3, CRF4, CRK3, CRLK1, CRR21, CRS1, CRTISO, CSA1, CSLA02, CSLA07, CSLB06, CSR1, CUE1, CUL2, CVL1, CW14, CWINV5, CWLP,
CYCA1;2, CYCD3;1, CYCP1;1, CYCP3;2, CYP51G2, CYP705A3, CYP705A33, CYP71, CYP71A14, CYP71A28, CYP721A1, CYP76G1, CYP78A7, CYP79B2, CYP81H1, CYP83A1, CYP86A4, CYP86A8, CYP98A3, CYSC1, D6PK, DAC, DAG1, DBR1, DCP1,
DDL, DEAR3, DEG1, DEG10, DEG14, DET1, DET2, DFB, DFL1, DFR, DGK5, DGL, DHDPS1, DHNAT1, DIR6, DJ1F, DLAH, DMP7, DOF2, DPB, DPBF2, DRH1, DRL1, DRP4C, DRP5A,
DSS1(V), DUF6, DUF7, ECB2, ECI1, ECT8, EDA36, EER4, EHB1, EIF4G, ELF5, ELF8, ELF9, ELI3-1, EM1, EMB1080, EMB1135, EMB1144, emb1211, EMB1241, emb1273, EMB1968, EMB2016, EMB2745, EMB3011,
EMB3123, EMB3135, ENO1, ENODL11, ENODL18, ENODL20, ENODL21, EP1, ERA1, ERCC1, ERD2B, ERF104, ERF12, ERL2, ERS, ESB1, ESE3, ESL1, EULS3, EX2, EXL3, EXO, EXO70D1, EXO70H3, EXPA10,
EXPA11, EXPA18, EXPA4, EXPA8, EXPA9, EXPB1, F3H, F8H, FAD3, FADA, FAR5, FaTA, FATB, FBA8, FBH2, FC2, FdC1, FER, FIB4, FLA17, FLD, FLK, FLN1, FP3, FRK1,
FRO8, FRUCT5, FSD1, FTM1, ftsh4, ftsh7, FUS9, FUT4, G1, G18F, G2484-1, G3Pp5, GAMMA CA2, GAMMA-TIP, GAMT1, GATA1, GAUT12, GCD1, GEA6, GH9B18, GH9C2, GID1B, GIK, GIP1, GL2,
GLDP1, GLT1, GLYI4, GolS10, GPT1, GR-RBP1, GR-RBP3, GR1, GRF3, GRF4, GRP20, GRP2B, GRP5, GRXS13, GSA1, GSH2, GSR2, GSTF12, GSTL3, GSTU20, GT13, GTL1, GulLO6, GUN1, GUS3,
GYRB1, GYRB2, HAG1, HAI1, HAK5, HB18, HB21, HB23, HB26, HB31, HCF101, HCT, HDA15, HDA2, HDG1, HDG7, HEMA2, HEXO3, HFR1, HGL1, HHP1, HHP2, HIPL2, HIRA, HKT1,
HMGB5, HMGS, HMT-1, HO2, HO3, HPT1, HSFA1D, HSFA1E, HSFA6B, HSFB2A, HSI2, HSL1, HSL2, HSP93-III, HTA9, HTH, HVA22B, HVA22D, HY5, IAA1, IAA15, IBH1, IBR3, IBS1, ICK1,
IDD16, IDD2, IDL1, IDL5, ILL2, ILL6, IMPA-7, IMPL2, INP1, INT3, IOS1, IPT6, iqd17, IQD22, IQD23, IQD25, IQD3, iqd9, IRX6, IRX9, IWS1, J20, KAB1, KAK, KAN2,
KAT5, KCO2, KCO6, KCS10, KCS2, KEA1, KEA5, KNAT3, KNAT7, KP1, KRP2, KT1, KUP6, LAC1, LAC10, LAC11, LAC12, LAC13, LAC3, LAC8, LACS1, LACS2, LACS8, LAF1, LAX3,
LBD11, LBD20, LBD38, LCR37, LCR76, LCV3, LDOX, LEA, LEC1, LFR, LHCB2.1, LIP1, LOG5, LOG7, LOV1, LOX1, LOX5, LP1, LPLAT1, LPR1, LSH1, LSH10, LSH6, LSH7, LSH9,
LSMT-L, LST8-2, LTP6, LTPG1, LTPG2, LUG, LUL1, LUL3, LUP5, LYK5, LysoPL2, M17, MAA3, MAC3B, MAG2, MAKR3, MAM1, MAMI, MAP1B, MAP65-1, MAPKKK15, MAPKKK17, MAPR3, MAT3, MBD02,
MBP1, MC3, MED9, MEE15, MEE26, MEE3, MEE32, MEE55, MEKK1, MES6, MIA40, MIF1, MIND, MIR157c, MIR159a, MIR167d, MIR169b, MIR396b, MIR418, MIR838, MIR839, MIR858a, MIR867, MIR869, MKK2,
MKK4, ML1, ML4, MMH-1, MMT, MOT1, MPK1, MPK19, MPK6, MPPBETA, MS2, MSD1, MSL3, MSRB2, MSRB6, MSS1, MTHFR1, MTHFR2, MTM1, MUG8, MUR1, MYB120, MYB23, MYB3, MYB30,
MYB32, MYB33, MYB3R-5, MYB4, MYB49, MYB4R1, MYB54, MYB58, MYB6, MYB62, MYB63, MYB7, MYB82, MYB84, MYB93, MYC2, NAC007, NAC014, NAC028, NAC058, NAC088, NAC090, NAC096, NAC3, NAD-ME1,
NAI1, NAP57, NAT12, NAT7, NBR1, NCED5, NCED9, NCRK, NDA2, NEK4, NEK5, NET3A, NF-YA3, NF-YA6, NF-YA8, NF-YC1, NF-YC3, NF-YC4, NF-YC6, NF-YC7, NF-YC8, NF-YC9, NiaP, NIMIN-3, NIP2;1,
NPH4, NRPB10, NRT1.1, NRT2.3, NRT2.6, NSH3, NSP1, NSP2, NTMC2T5.2, NTT, NUA, NUB, NUP155, OBF5, OBP2, OCT3, OEP16-1, OEP16-3, OEP80, OFP15, OFP16, OFP5, OPR2, OPT3, ORC3,
ORC4, ORP1C, ORP2B, OSB4, PAB1, PAB4, PAC1, PAD4, PAF1, PAF2, PAH2, PAL1, PAL2, PAL4, PAP20, PAP3, PARVUS, PAS1, PBRP, PCS1, PD1, PDCB3, PDCB4, PDF1, PECT1,
PEN1, PEN3, PEPR1, PERK10, PERK2, PERK4, PERK8, PEX1, PEX13, PEX7, PFA-DSP2, PFN2, PGM, PGSIP3, PGSIP4, PHO2, Phox2, PHT1;7, PHT2;1, PHT4;2, PHYE, PID, PIF4, PIF7, PIP2;5,
PIP2;8, PIP5K2, PIRL1, PIT1, PKP-ALPHA, PLA-I{beta]2, PLDBETA1, PLP5, PLP8, PLP9, PMEPCRF, PMH1, PMH2, PMI1, POK2, POLGAMMA1, PP2-A13, PP2-A4, PP2-A7, PP2-B15, PP2A-1, PPDK, PPI2, PPOX, PPX2,
PR4, PRA1.G2, PRMT1A, PROPEP3, PRORP2, PRP3, PRP39-2, PRPS20, PRS, PS1, PSAD-1, PSAH2, PSBY, PSD1, PSD3, PSK2, PSS1, PUB26, PUB43, PUCHI, PUM11, PUM21, PUP11, PUP3, PUP6,
PUR ALPHA-1, PUR2, PWD, PWP2, PYL10, PYL4, PyrD, QPT, QRT1, QRT3, QSOX2, QWRF2, RA-5, RAB1A, RABA1f, RABA3, RAC10, RAD23A, RAD50, RAD51, RAD52-2, RALF1, RALF23, RALFL24, RAN1,
RAN4, RAP2.11, RAP2.7, RAP74, RAPTOR1, RARE1, RBL14, RBOH F, RBOHD, RBP45A, RBP47C, RCD1, RCI2A, RCI2B, RD21A, RD21B, RD22, RE2, RECQSIM, REV, REV3, RFC3, RFR1, RGF4, RGF8,
RGL1, RHA1, RHC2A, RHM1, RHS8, RING, RING1, RING1B, RIP2, RKL1, RLP11, RLP18, RLP36, RLP55, RLP6, RMA3, RNR2B, ROP1, ROP2, RPA, RPB5D, RPL23AB, RPSAb, RPT1A, RR2,
RRA3, RRP41, RRTF1, RS40, RTFL11, RTFL15, RTFL17, RTV1, RUL1, RUP1, RUP2, RUXF, RWP1, RXF26, SAB, SAC3C, SADHU1-2, SAM-2, SAM1, SAUR21, SCE1, SCL30, scpl25, scpl29, scpl48,
SCR, SCRL15, SDG4, SDHAF2, SEC5A, SEN1, SEOR1, SERAT2;1, SESA4, SETH5, SEX1, SGB1, SGR5, SHM4, SHS1, SIC, SIP2, SIS3, SK1, SK2, SK20, SK32, SK41, SK42, sks14,
sks16, sks8, SLK2, SLP3, SMO2-1, SMT1, SMT2, SNF7.2, SNOR108, SP1L3, SP1L5, SPCH, SPL7, SPPL4, SQD1, SRC2, SRF1, SRF5, SRO3, SS3, SSP4, ST2A, ST4B, STP12, STR18,
STY1, SUB1, SVL3, SWEET10, SWEET3, SWEET6, SYP61, TAF15b, TBL15, TBL2, TBL31, TBL32, TBL45, TBL8, TCP12, TCP20, TCP24, TCP3, TCP4, TCX2, TDT, TED3, TET14, TET17, TET3,
TGA4, TH1, TH8, THFS, THY-1, TIC, TIFY8, TIP3;1, TIR, TLL1, TLP1, TMN7, TOC1, TOC75-I, TOC75-IV, TOP1ALPHA, TPD1, TPR14, TRFL1, TRM11, TRM14, TRM28, TRM30, TRN1, TROL,
TRP1, TSB1, TSB2, TSBtype2, TSF, TT2, TT4, TT7, TTG2, TTL2, UBC35, UBP21, UBQ12, UBQ7, UBQ9, UCC1, UCNL, UGD2, UGT71B6, UGT72B3, UGT72E3, UGT73B5, UGT78D1, UGT85A7, UGT89B1,
ULI3, UMAMIT19, UMAMIT29, UMAMIT31, UMAMIT37, UMAMIT40, UMAMIT6, UNE12, USP, UTR2, UVH6, VAP27-2, VAR1, VFB2, VGDH2, VIN3, VIP5, VLN3, VPS45, VPS60.1, WAG1, WAKL1, WAKL3, WAKL6, WAV2,
WAVH1, WIN2, WIP4, WNK10, WNK4, WPP1, WRKY25, WRKY48, WRKY49, WRKY6, WRKY62, WRKY65, WRKY68, WRKY7, WRKY71, XBAT34, XIE, XIP1, XPO1B, XTH25, XTH30, XTH31, XTH32, XTH7, XTH8,
XYL1, XYL4, YLS2, YLS5, YLS7, YSL7, YUC2, YUC4, YUC5, YUC6, ZAT6, ZF2, ZFN1, ZFP5, ZTL

Transcription factor: MYB61 (AT1G09540)
